# AGGGGGC

Organism: Mus musculus
Source: miEAA, miRBase Seed family mature

microRNAs (1):
- mmu-miR-3104-5p
